# POU3F2 (POU class 3 homeobox 2)

Organism: Homo sapiens
Source: ChEA3 tissue library, pancreas
Content: genes co-expressed with the factor in samples of this tissue

Co-expressed genes (300):
POU3F3 CRB2 GSX2 UNCX HES5 NEUROD4 SOX3 POU3F4 DBX1 NCAN PAX3 HOXD4 HOXD3 SEMA5B SLC6A5 SOX1 RFX4 FAM181A VANGL2 DPYSL5 CELSR2 CAMKV AC009336.19 FGFBP3 CNTN2
NEFL NHLH1 NEUROG1 LRRC4B CNTFR RP11-325K19.6 HOXD1 SALL1 MSI1 STMN4 LBX1 RP11-216N14.5 OR5M3 SCRT2 PHF21B SDK2 TUBB2B IGDCC3 PCDH19 MPPED1 CDKN1C MEGF10 SLIT1 WSB1 TLX3
RHBDL3 RCOR2 RP11-815I9.3 SOX2 FAM131B NDNF NELL2 OTP GFRA1 FAM171A2 ZMYM3 LLGL1 BRSK1 GFRA3 GPR50 FNDC5 PTPRS C2CD4C ADGRB2 LRCH2 SPSB4 NHLH2 LHX5 MARCKS RP11-179G8.1
SP8 DCX P2RX3 TTYH1 MEX3B AUTS2 HOXC4 RPRM BHLHE23 TFAP2B HOXA4 CARTPT ROBO3 NRARP IGF2 CASKIN1 ZIC1 C2orf69P3 SOX11 CECR2 NEUROG2 FOXB1 GPM6B CBARP PTPRZ1
CRABP1 TMEM178A GPC2 AC138647.1 PTCH1 NES ELFN1 LCN9 NRXN3 IGDCC4 PPP2R3B BCAM ARK2C CPZ HOXC5 BTG2 BRSK2 RP11-344E13.1 EGR1 SETD5 HES6 IER2 LRRN1 RP11-580J4.1 APC2
MYCN CADM3 CCDC136 BOC KDM6B DOT1L HS6ST2 GREB1 PBXIP1 IRF2BPL SOX21 NOVA2 ARID3A GTF2IP1 TRAV28 OR8X1P WDR86 CSN1S1 KCNH8 GAREM2 RP11-364B14.3 PNMA3 HES4 NLGN2 GPC4
MYCL RP11-433A19.2 CACNG7 TMEM190 RP11-552E4.2 EFS FAR2P1 IGFBP2 PLD3 MAGED4 NINL KCNT2 TLCD3B STOX2 PRKCG PROC TXNIP GOLGA2P10 NPW DMRT3 ARX ACVR2B CXXC4 HOXB1 HAPLN2
RAD1P2 IFT140 HS3ST4 MEIS3 GALNT16 HIF3A ATP1A3 FIGNL2 NKX1-1 SBK1 RNF44 JPH3 LY6H SHD MOXD1 PRKAB2 DENND2A NACAD NOTCH1 PPP1R2P4 MAF KLF2P1 NPAS4 PTPRD SLITRK2
GDF3 FGF11 FAM219A CADM4 SERPINF2 RRP7BP KLHDC8B RP11-104C4.4 PRDM13 FGD1 HOXB2 GNG3 KCNH6 HOXA5 PURG FTCD POU4F1 LONRF2P2 EFNB3 COL4A5 RP5-961K14.1 NFRKB GPR173 SYN3 TMEM47
KIF26A MSL1 HIC2 VPS37D ZFHX4 EBF4 PPP6R2P1 TBC1D26 EMID1 RP4-669L17.8 PRR5-ARHGAP8 DCC PLP1 F7 KLHL13 RP11-656G20.1 GRIN3B RND2 PALM SAT1 DNM1P50 NYAP1 FTH1P19 NMNAT1P5 PPP1R3B
KATNBL1P5 FZD2 GTF2I PRRT2 MAGED4B SOX12 GRIPAP1 FRZB DTX4 YPEL4 PLPPR3 PLEKHG4B MVB12B WNT6 C17orf107 PHF8 FAR2P4 EVX2 TTLL10 PAX7 CYP4F27P KCNN1 PBX2 NR2F1 DLL1
PHOX2B AFDN MKRN4P TSPAN18 SRGAP3 HES1 LRAT SREBF2 GAL3ST3 B4GALNT4 SCRT1 ELAVL2 UBR4 ASIC1 RBM46 TMEFF1 CUL7 RBM20 LRRC73 FREM2 OR5AW1P HOXA1 PLAG1 CERS1 H1-10
